# negative regulation of retinal ganglion cell axon guidance

Organism: Gallus gallus
Source: Gene Ontology annotations
Aspect: biological process
Evidence codes: IDA direct assay; IEA electronic annotation

Any process that decreases the frequency, rate, or extent of retinal ganglion cell axon guidance, the process in which the migration of an axon growth cone of a retinal ganglion cell (RGC) is directed to its target in the brain in response to a combination of attractive and repulsive cues.

Genes annotated directly (2):
- NELL2 (neural EGFL like 2): involved in, IDA PMID:22157752
- SLIT2 (slit guidance ligand 2): involved in, IEA

Identifier: GO:0090260
Parent terms: is a regulation of retinal ganglion cell axon guidance; is a negative regulation of axon guidance
Regulates: negatively regulates retinal ganglion cell axon guidance
